Term: leukoencephalopathy with vanishing white matter
Species: Homo sapiens
Database: DISEASES (Jensen lab), knowledge channel; confidence from 1 to 5
Description: A leukodystrophy characterized by variable neurologic features resulting from deficiency in astrocyte maturation, including progressive cerebellar ataxia, spasticity, and cognitive impairment associated with white matter lesions on brain imaging with onset from early infancy to adulthood.
Identifier: DOID:0060868
Synonyms: CACH; CACH/VWM; childhood ataxia with central nervous system hypomyelination; childhood ataxia with central nervous system hypomyelinization; VANISHING WHITE MATTER DISEASE; vanishing white matter leukodystrophy
Parent terms: is a autosomal recessive disease; is a leukodystrophy; is a ovarian disease; is a Leukoencephalopathies

Genes annotated directly: confidence 5, MedlinePlus (5):
- EIF2B1 (eukaryotic translation initiation factor 2B subunit alpha)
- EIF2B2 (eukaryotic translation initiation factor 2B subunit beta)
- EIF2B3 (eukaryotic translation initiation factor 2B subunit gamma)
- EIF2B4 (eukaryotic translation initiation factor 2B subunit delta)
- EIF2B5 (eukaryotic translation initiation factor 2B subunit epsilon)
